Organism: Homo sapiens
Source: miEAA, GO Annotations indirect mature

microRNAs (1):
hsa-miR-492

microRNA set: maintenance of mitochondrion location (GO:0051659)
